Set: REACTOME_INOSITOL_PHOSPHATE_METABOLISM
Species: Mus musculus
Database: MSigDB 2026.2.Mm, Reactome pathways
Description: Inositol phosphate metabolism
Exact source: R-MMU-1483249

Members (77):
- Ocrl (OCRL, inositol polyphosphate-5-phosphatase)
- Sec13 (SEC13 homolog, nuclear pore and COPII coat complex component)
- Plce1 (phospholipase C, epsilon 1)
- Nup42 (nucleoporin 42)
- Aaas (achalasia, adrenocortical insufficiency, alacrimia)
- Nup37 (nucleoporin 37)
- Plcg2 (phospholipase C, gamma 2)
- Nup98 (nucleoporin 98)
- Calm3 (calmodulin 3)
- Nup88 (nucleoporin 88)
- Inpp5a (inositol polyphosphate-5-phosphatase A)
- Ip6k3 (inositol hexaphosphate kinase 3)
- Gm49336
- Plcb1 (phospholipase C, beta 1)
- Itpkb (inositol 1,4,5-trisphosphate 3-kinase B)
- Synj1 (synaptojanin 1)
- Ndc1 (NDC1 transmembrane nucleoporin)
- Plcb3 (phospholipase C, beta 3)
- Impa2 (inositol monophosphatase 2)
- Inppl1 (inositol polyphosphate phosphatase-like 1)
- Plcg1 (phospholipase C, gamma 1)
- Nup210 (nucleoporin 210)
- Calm1 (calmodulin 1)
- Miox (myo-inositol oxygenase)
- Inpp4a (inositol polyphosphate-4-phosphatase, type I)
- Nup62 (nucleoporin 62)
- Pten (phosphatase and tensin homolog)
- Plch1 (phospholipase C, eta 1)
- Nup133 (nucleoporin 133)
- Calm2 (calmodulin 2)
- Nudt10 (nudix hydrolase 10)
- Inpp5j (inositol polyphosphate 5-phosphatase J)
- Nup107 (nucleoporin 107)
- Nudt11 (nudix hydrolase 11)
- Nup35 (nucleoporin 35)
- Nup50 (nucleoporin 50)
- Plcd3 (phospholipase C, delta 3)
- Inpp5b (inositol polyphosphate-5-phosphatase B)
- Ppip5k2 (diphosphoinositol pentakisphosphate kinase 2)
- Nup155 (nucleoporin 155)
- Nup153 (nucleoporin 153)
- Ip6k1 (inositol hexaphosphate kinase 1)
- Minpp1 (multiple inositol polyphosphate histidine phosphatase 1)
- Nup205 (nucleoporin 205)
- Nudt3 (nudix hydrolase 3)
- Plcd4 (phospholipase C, delta 4)
- Nup214 (nucleoporin 214)
- Plch2 (phospholipase C, eta 2)
- Nup85 (nucleoporin 85)
- Isyna1 (myo-inositol 1-phosphate synthase A1)
- Nudt4 (nudix hydrolase 4)
- Tpr (translocated promoter region, nuclear basket protein)
- Ranbp2 (RAN binding protein 2)
- Plcd1 (phospholipase C, delta 1)
- Inpp4b (inositol polyphosphate-4-phosphatase, type II)
- Nup188 (nucleoporin 188)
- Plcz1 (phospholipase C, zeta 1)
- Inpp1 (inositol polyphosphate-1-phosphatase)
- Ip6k2 (inositol hexaphosphate kinase 2)
- Nup160 (nucleoporin 160)
- Pom121 (nuclear pore membrane protein 121)
- Plcb4 (phospholipase C, beta 4)
- Seh1l (SEH1-like (S. cerevisiae)
- Ipmk (inositol polyphosphate multikinase)
- Nup54 (nucleoporin 54)
- Ippk (inositol 1,3,4,5,6-pentakisphosphate 2-kinase)
- Itpk1 (inositol 1,3,4-triphosphate 5/6 kinase)
- Itpkc (inositol 1,4,5-trisphosphate 3-kinase C)
- Nup93 (nucleoporin 93)
- Itpka (inositol 1,4,5-trisphosphate 3-kinase A)
- Impa1 (inositol (myo)-1(or 4)-monophosphatase 1)
- Nup43 (nucleoporin 43)
- Pld4 (phospholipase D family member 4)
- Inpp5d (inositol polyphosphate-5-phosphatase D)
- Ppip5k1 (diphosphoinositol pentakisphosphate kinase 1)
- Plcb2 (phospholipase C, beta 2)
- Rae1 (ribonucleic acid export 1)
